Organism: Mus musculus
Source: MSigDB 2026.2.Mm, Mammalian Phenotype Ontology

Members (21):
Bmp7 Bnc2 Dlx2 Dlx5 Dlx6 Ednra Eya1 Fgfr1 Fign Foxc2 Foxf2 Foxi3 Gsc Mn1 Otx2 Pax9 Prrx1 Sim2 Sox11 Tgfb2 Zeb1

Set: MP_ABNORMAL_PTERYGOID_PROCESS_MORPHOLOGY
any structural anomaly of the process projecting downward from either side of the sphenoid bone, in vertebrates divided into two plates, an inner and an outer (sometimes called the lateral and medial); the posterior nares pass through the space, called the pterygoid fossa, between the processes
Exact source: MP:0004452
